Organism: Mus musculus
Source: miEAA, GO Annotations indirect mature

microRNAs (72):
- mmu-let-7e-5p
- mmu-miR-106a-5p
- mmu-miR-106b-5p
- mmu-miR-1192
- mmu-miR-1197-3p
- mmu-miR-122-5p
- mmu-miR-124-3p
- mmu-miR-129-5p
- mmu-miR-133a-3p
- mmu-miR-141-3p
- mmu-miR-149-5p
- mmu-miR-155-5p
- mmu-miR-15a-5p
- mmu-miR-17-5p
- mmu-miR-1903
- mmu-miR-200a-3p
- mmu-miR-204-5p
- mmu-miR-207
- mmu-miR-20a-5p
- mmu-miR-20b-5p
- mmu-miR-211-5p
- mmu-miR-218-5p
- mmu-miR-223-3p
- mmu-miR-23a-3p
- mmu-miR-24-3p
- mmu-miR-26a-5p
- mmu-miR-27a-3p
- mmu-miR-27b-3p
- mmu-miR-2861
- mmu-miR-29a-3p
- mmu-miR-29b-3p
- mmu-miR-301b-3p
- mmu-miR-3072-3p
- mmu-miR-3074-5p
- mmu-miR-3082-3p
- mmu-miR-3095-3p
- mmu-miR-3108-5p
- mmu-miR-324-3p
- mmu-miR-327
- mmu-miR-329-3p
- mmu-miR-338-3p
- mmu-miR-340-5p
- mmu-miR-34b-5p
- mmu-miR-34c-5p
- mmu-miR-362-3p
- mmu-miR-425-5p
- mmu-miR-455-3p
- mmu-miR-466d-5p
- mmu-miR-466h-5p
- mmu-miR-466i-5p
- mmu-miR-466j
- mmu-miR-466k
- mmu-miR-466l-5p
- mmu-miR-466m-5p
- mmu-miR-466n-5p
- mmu-miR-467g
- mmu-miR-495-3p
- mmu-miR-500-3p
- mmu-miR-501-3p
- mmu-miR-501-5p
- mmu-miR-5101
- mmu-miR-592-5p
- mmu-miR-669m-5p
- mmu-miR-669n
- mmu-miR-691
- mmu-miR-692
- mmu-miR-694
- mmu-miR-741-3p
- mmu-miR-758-3p
- mmu-miR-875-3p
- mmu-miR-9-5p
- mmu-miR-93-5p

microRNA set: endochondral ossification (GO:0001958)
